Gene list: GOMF_U1_SNRNA_BINDING
Species: Mus musculus
Database: MSigDB 2026.2.Mm, GO molecular function
Description: U1 snRNA binding
Exact source: GO:0030619

Members (7):
Coil, Gemin5, Isg20, Snrnp70, Snrpa, Snrpb2, Snrpc
